Gene list: Edinger-Westphal nucleus, left
Species: Homo sapiens
Database: Harmonizome dataset Allen Brain Atlas Adult Human Brain Tissue Gene Expression Profiles
Set type: tissue
Association: gene-tissue associations by differential expression of gene across tissues
Measurement: gene expression by microarray

High expression (1641):
MEIOB, PLEKHA3, RNF187, SLC25A2, FCAMR, CDH2, SNX33, CARTPT, LOC145837, CELF6, DRD5, TFF3, DNAJA4, SLIT2, GUCY1B1, LINC00261, GNRH2, UCN, SSUH2, UGGT1, IL18R1, PROX2, PEG10, PADI6, MAFF,
IRX4, ERICH5, CREB3L1, KRTAP10-7, RUFY3, HOXB9, NGB, RPE65, TMEM253, UMAD1, SYT4, PAK2, HABP4, SMYD5, MINAR2, NPNT, DNAJB1, GLYAT, GCNT2, XPR1, FGGY, FKBP7, TM2D3, SLC25A53, LFNG,
RGP1, TXLNG, PPY, MAGEA5P, AKR1B10, DMRTA2, EMC7, SCG2, CDC25A, LOC100132306, PHLDA1, GRP, PCSK1, MCFD2, LOC401913, GABRG2, PFDN2, BCAP31, PPM1N, C16orf82, PDE6H, VGF, PPIL4, MIR1-1HG, SLC36A3,
GNAS, SERPINH1, DUSP13B, OR10A5, OR1D2, PANX1, LHFPL5, TOX3, FAM91A1, COX6A2, OR2M2, PGRMC2, PXDN, EBP, KLRB1, ZFHX2, LOC645166, FST, CRH, GSTCD, PODXL2, TSN, EFNB1, HYOU1, NCKAP5L,
C12orf60, LOC79160, OR6X1, ELMOD2, FAM174B, MYDGF, HAND2, ZNF593, S1PR1, HSPA13, DLK1, CFC1, LINC01347, ARSL, STYXL2, RRAS2, HSPA9, STGC3, RASL12, BMP3, HEYL, STX17-AS1, GPR132, PNPLA3, SLCO6A1,
MPO, SNRPD3, CUBN, C1QL1, ABO, TCP11L1, NEIL2, FAM157A, KRT7, HAND1, DHRS2, SEMG1, LINC01120, DEFB129, CDRT4, SBDSP1, PLK4, MPZL1, UQCC3, FGFBP3, GFPT1, MAPRE1, LOXL1, SARNP, ZKSCAN2,
OR2T33, PLK3, CCNA1, WNT4, CAMP, USP27X-DT, GLB1, THBD, MCCC2, IHH, LCK, GAL3ST2, TFDP2, ACOX1, SNX20, GPX5, POU4F1, MFRP, SIL1, NRARP, MYF6, FAM238B, RND3, LRP8, OR4C15,
TENT5A, C9orf50, POFUT2, HDGFL1, TPM3P9, HTATSF1, PPY2P, OR6Q1, TIGD7, OPRK1, GPR78, TTTY13, KRT32, VIM, OR2T12, CENPE, ACKR5, GCAT, OR14A16, CD200, NATD1, IL37, TPST1, DYNLT3, PRKAR1A,
CBL, PRODH2, RAB18, GEM, AK7, UNC5CL, TBC1D22A, LOC389842, GJA10, EMC1, TNFAIP6, SGSH, STMP1, TMEM100, CD274, SH3BP2, SCN9A, OR2AT4, CLCA1, NOP9, TMEM47, TMEM150B, WDR31, JAK3, SDK2,
CCDC50, TRAPPC4, CDH6, FGFR4, OR6K2, KNCN, LMO7DN, FOXP4, C3AR1, STARD3NL, PIGX, SHISA3, BIRC7, CD24, SIK1, TNFSF14, KRT85, LOC341378, LOC283861, AOC1, LOC284825, RBPJL, FOXI1, ATP6V0E2-AS1, DCBLD2,
RBAKDN, DSTN, ATF5, WBP11P1, ACTC1, JUND, SELENOK, CCDC191, LINC00687, CATSPER4, VSIG1, SRP14, MLEC, BSCL2, PPP2R3B, LSM7, CLDN14, FAM114A1, UCA1, KRTAP4-11, ST13P2, TAOK2, OR11H4, RNF207, RPH3AL,
TSEN34, CYP7A1, DDX11L2, MALL, KLK10, BEX1, DMRT1, HSD17B12, SPART-AS1, ONECUT1, RAB2B, FLJ45482, LNPK, SLC14A2, SPI1, UBOX5, ASF1B, ADAMTSL4, TIGD4, GPC5, CYP4B1, MRPL13, DDAH2, GADD45B, DNAAF9,
PPM1K, PTGES3, NAGS, IRAK1, NALCN, S100A5, RPN1, VASN, DUOXA1, CHST5, RGMA, C2orf66, MANF, IL22RA2, ANKRD50, DEFA3, CDC50A, MEX3D, PDK4, NACAD, LRRC61, MYADM, ZNF624, LINC02901, GAST,
OR4F3, KIF26A, MAPT-AS1, LOC727916, KDELR1, FOS, SMG6, OR5AP2, MAGEA12, SLC4A1, SDF2L1, PLXNA3, ERAS, CLEC12A, EGFEM1P, CDS2, POMP, CD1B, MANEAL, MSI1, LOC79999, OXTR, MAST2, USP17L8, RBMS1,
RNF222, EPHA5-AS1, RTBDN, OR7A10, CDV3, PITHD1, FATE1, CALCA, IPO4, JUN, LOC100287852, CD63, HMGCS2, KRT78, IL4I1, FPR1, GDF11, INKA1, IGSF10, MNMIP1, CMIP, UGT2B17, KCTD20, TUBA3D, OR10V1,
ZNF449, NMB, CCDC187, SPIB, RAMP2, FERD3L, FBXO43, MC5R, SLC22A25, HGSNAT, CIMAP1D, HSP90B1, KCNIP1, DNAJB9, SKP1, HNF1A, TOMM20L, EHF, TFE3, TMEM95, IL9R, KRTAP3-1, OR2B2, BCKDHB, SHOC2,
ONECUT3, ARL6IP6, PRDX1, CD47, PGBDF, ZNF569, PRORP, NLN, GBE1, HSD17B3, PHF7, ACTL8, NEK1, SEC62, C11orf96, UTS2, MYL6, OR10A2, ABCD1, GPN1, ZNF707, ZNF295-AS1, OR1J4, PHETA2, RBM12B-AS1,
GPC6, SURF4, DNALI1, TMEM40, PPP1R15A, KLHDC10, NOP58, ZSCAN5A, TBXAS1, ZCCHC17, LOC284648, VMA21, TSPAN11, GPR179, PROKR1, GPATCH11, ISM1, BEX3, CCL16, TOGARAM2, TYR, NOTCH3, JUNB, ANGPT1, ZNF697,
CLCN6, XIAP, LGALS14, MED29, ZNF735, ST8SIA6, VN1R2, PDIA3P1, RNFT2, HBBP1, MARVELD1, KRTAP5-1, KRTAP2-1, FLJ13224, DYTN, LOC100133211, CAGE1, LHFPL7, ICAM4, F2RL2, POTEI, ACTRT2, HSP90AA1, CNGB1, OR8H2,
SPATA31J1, OR2M3, CYP24A1, PCK1, STAR, OR6C74, LRRC37A17P, CFAP119, CDH20, HSPA6, SIGIRR, HOXC11, EIF5AL1, SMARCA5, KPNA2, SGSM1, ONECUT2, IAPP, DPYD, PYY2, CSNK1A1P1, DEUP1, ADAMTS7P3, SMARCA4, XPO1,
LLPH, OR2A2, DUSP1, CDK11B, PACSIN2, RHPN1-AS1, PRM2, TMEM179, ZSWIM4, TMEM150A, MAP1LC3C, OR2AG2, MYO3A, HSPA1L, RUNX3, ZC4H2, IRF5, GAFA1, CPA4, KRABD5, ZNF334, ZNF665, ARHGAP42, PRSS36, CCDC66,
TMEM231, SMIM10L2B, TRIM61, IL13RA2, NGRN, IFITM5, IGF2BP1, RPL3L, LOC284412, IGSF9, OR6W1P, CHIA, KRTAP3-2, FANK1, OR51S1, DSTNP3, CTRB1, OR13C5, EIF4A1P4, KCNQ4, HOXB13, AQP7P1, STRA6, SEMA3E, NR4A1,
TMEM87B, LOC401176, NUDT3, MBOAT7, EPS8L1, KRT24, NOLC1, LILRP2, TRMT112, RLIMP3, CCDC181, ASIC3, CCT5, TBC1D10B, C11orf21, RBM3, TH, RNASEK, CTSG, BTNL2, HSPB1, CEACAM21, DDA1, APCS, PRSS42P,
OR2T27, TCTN2, ZNF804A, HOXD8, WASHC2A, ROPN1, FKBP2, CEP41, RGS1, TAGLN2, ELAPOR1, POC5, HIGD1A, CREB3, SLC6A4, CCDC163, OR2M7, OR6V1, OR4X1, SLC35G3, AKT1S1, CR2, SDC2, LOC400590, CYB5R3,
SRP72, INHBA, SUSD1, MAFK, LINC01588, TFDP3, CIMIP6, PTPRM, PAM, NRSN1, LOC644794, GRTP1, KLHL33, NOP56P2, AGAP2-AS1, AMELY, HMGB1P16, SRP9, DKKL1, SYNPO2L, FAM20A, SHB, RALYL, LOC442517, COMP,
POLR1HASP, OR5H1, OR52N2, GEN1, RNF149, SERF2, ADRB3, CETN3, TTTY4B, PCNP, HSPA1A, RSPRY1, ZFHX3, CAPN12, TEX46, FSCN2, LINC00475, ADGRL3, LBX2, HES1, P4HA1, CIRSR, FTMT, SERTAD4-AS1, CASD1,
BBS4, SLC5A12, MLPH, TNNI1, CKAP4, SLC35G5, FZD8, PLAC4, FAM167A, NPAS4, GTF2F2, DDX3Y, UTP25, CRACD, POTED, TMEM37, SLC18A1, MMGT1, HLA-G, CD55, PCDHB1, MCUR1, PRRG4, NLRP6, MTTP,
TMTC3, FOXA3, OAT, VARS1, OR2T6, OR13H1, TPT1, MNX1, CASP8, GPX3, HCG18, CDK12, OS9, SLC50A1, ZNF846, IQCH, TSACC, RPL23AP53, PPP1R18, PPP1R11, ADORA2A-AS1, CALR, NR4A3, SLC35F5, LINC02914,
CDC50B, ADAM7, TFR2, IRX1, F2RL3, DCAF17, LINC00029, S100A2, BPIFB2, KLF14, MUC1, SLC22A6, MPHOSPH8, AK9, BTN2A3P, SLC6A11, XCR1, SPACA9, GOLPH3L, UBE2NL, RHPN2P1, FKBP6, SLC7A4, HOXB7, SMIM10L2A,
FAM43B, STARD7-AS1, POPDC1, TTC36, FKTN, GLA, FAM90A12, OR6M1, HCN3, OR3A1, SPA17, SNRPF, ETV3, CCDC40, G6PC3, INTS12, H4C16, PRR5, IL1R1, ARHGAP27P1, CLCF1, NUDT15, ZNF423, ALK, CLEC1A,
ODAD4, NUCB1, TGDS, SNRPD2, CFAP206, POR, TRIM63, GOLGA2P11, MGC16025, HACD3, MED28, PAXIP1-AS2, RAI2, DDC, PDGFC, NAALADL2, PEG3, FUT3, PCDHB19P, SWI5, BLOC1S6, TSSK3, ZDHHC24, MRGPRX4, FOXI3,
C1orf210, HM13, SETSIP, OR4D10, UCHL1, MUC12, FAT4, SPAM1, MRPL20, SOX3, BORCS8, KISS1, GLRX3, ZNF275, LINC00315, BICC1, MIXL1, FUT6, RNASE13, WDR36, FBXO8, TMEM17, EIF2AK2, ABCB6, HASPIN,
FAM163A, CYSRT1, RARA, ELAC2, KRT15, AIDA, DPF2, TEDAR, KRTAP23-1, LDLRAD2, BTG2, GSTP1, ADGRF2P, TNFAIP3, SPRR2C, HLA-DOB, UBE2N, TRPV2, DKK4, TMEM107, CHCHD2P6, POLE2, PTPN7, C22orf42, NPB,
LOC100129455, DUT, SLC22A11, FAM86C2P, NPY4R, CST7, IFT81, LOC284912, TUBBP6, KLK15, CPED1, COL22A1, CD93, NOCT, FMO1, C5AR1, IFT20, C1QBP, LOC642852, CYP11B1, KCNJ14, C21orf58, SLC17A4, MNX1-AS1, TGFBR1,
TCL1B, FAM217A, KCNE2, LRG1, TNMD, KCNE4, PHF8, TLE3, ABHD15, ARHGEF15, GSTT2, DCDC1, QNG1, SYTL5, BBS5, OR11A1, TCL6, SAR1A, UBFD1, SLC7A10, ABCG8, TAB2, HSPA1B, IRF9, KRTAP4-12,
ASB4, ERLEC1, ACP3, GMNC, TEX26, CCDC28A, C2orf81, LOC100129831, CD28, VMO1, TUBB2B, CD276, LINC02913, PFDN4, AAGAB, KCTD10, LRRC23, SLURP1, KIAA0586, SERPINB2, RBM6, MUC4, DEFB123, RAB6C, HNF1B,
BMF, SLC22A17, EIF3B, WFS1, INSIG1, F2RL1, DPCD, ARHGAP45, CHMP5, SNX16, SPDYC, ALKBH5, DZANK1, NKIRAS1, HES5, PAICS, MEAF6, DDIT4, GZMB, ANP32CP, FOXB1, RPL13AP17, GGT3P, APBA1, IL27,
MOS, TMED7, AMER1, SAMD11, P2RY4, CYB5R1, CHRNB3, TAAR8, CLDN6, LPO, LPAR3, CFAP47, TNFRSF8, SLC1A4, TSHB, RTCB, NPW, TACR2, NR2F2, GPR139, PSME2, XRCC3, MROH7, PTPRA, KLHL21,
C11ORF48, SLC6A9, TRGV5, HYPK, SH3BP4, CBFB, FKRP, GPR119, NAT10, MBD3L3, ADK, KCNE1, C11orf16, CYB561, JPH2, XK, GRN, WEE1, MAGEA10, ADAMTSL4-AS1, APOL4, RETNLB, ITGB5, PLEKHG4B, IGFN1,
OAS1, INHBC, TCL1A, COPB2, RAN, CLDN19, BMP10, IFT74, DEFB124, RNF20, AANAT, FOXE1, KRTAP19-7, CLGN, NPY6RP, STRAP, AVEN, EPHA8, MIR646HG, IFT70A, WBP2, TTN, SELENOM, FHOD3, FSTL3,
LOC150519, BORCS5, PPP1R10, HCG22, TSPYL2, GCLM, GPR152, YIPF2, PHGR1, MLNR, ALPG, OR5B17, MORN2, ASB16, GIPR, TUBB4B, SMIM15, CCL22, PEX11A, LARGE2, KAAG1, PLA2G4E, KLK4, FNDC9, LTB4R,
SPEM1, CHAT, MORF4L2, TRIM64EP, TBCA, TBXA2R, BMPR2, AXL, FLYWCH2, TSG101, FCGR2B, FZD2, PPP1R2, PLSCR3, PAFAH2, FAM3D, PTPN23, KCNK13, NMBR, KRTAP11-1, PCDHA13, IER3, LPCAT1, ATF3, CST2,
VPS4B, EIF3CL, KRTAP4-1, CCT6B, ITIH1, DEFB121, TEX44, AGMO, ATP2C2, MCL1, OR3A3, TBC1D24, PCSK4, PRF1, TP53BP1, ALDH8A1, CMKLR2, IRX2, CREM, TXNRD3, HSP90AB1, PYY, NRG1, RORC, B3GALNT1,
MARF1, DBX1, VEGFB, HBD, MAGEA6, SSB, MSLNL, TM6SF2, NDUFS5P2, ATG9B, ADGRD2, GLMP, CXCL6, LOC284926, SENP5, HARS1, CETN2, CLCN1, HORMAD1, ATP13A5, TRIOBP, NDUFA2, OSBP, RGS22, MYOZ3,
IFT54, TCF23, ZFP36L2, RAET1K, GPR83, THOC6, DNAI4, SLC9B2, REEP1, POLR2A, LETR1, UQCC1, VAMP2, SBF1P1, KCNK5, LAMA1, NEK8, WNK3, OSM, SLC26A11, LOC648987, PRPH, CFAP20DC, ELAVL2, VANGL2,
ASB1, LOC100132977, CPO, PINLYP, AQP10, PRR29, ACKR2, OPN1LW, CLTRN, PALMD, HSFY1, HOXC4, LCE4A, MYBPH, PLSCR4, TMEM252, SLC7A5, LOC284009, SSTR3, NUDT21, OR9A2, ADAMTSL5, SEPTIN6, BTBD18, ZNF812P,
TRIM49B, PPIB, ANKRD33, HSD17B7P2, TMEM35A, NUB1, JCHAIN, IL31, GOLM2, OSTM1, EMG1, LOC729088, LOC100128843, UGT2B15, RAB36, USP30-AS1, LINC00334, PLEKHO2, GDNF, ARPC3P3, FAM219A, OR10C1, CFAP90, RHBDF2, PP14571,
C8orf88, ARHGAP27, PRKG1, SLC12A4, IYD, DRC9, OR1K1, SLC7A14, SPIN4, LRCH4, ARCN1, PMPCB, PAGE1, LOC390705, GET1, SLC17A8, VAV2, CAAP1, MYRF-AS1, PCGF2, PDIA5, ASS1, TRIM36, CIMIP5, GPR174,
KRTAP5-7, SMCO4, UTS2B, APOA4, LOC729458, WDR48, NDNF, TERF2IP, ACOT13, B3GNT3, STX11, MRPL50, ANAPC13, OTUD6B, ZSCAN1, GLUD1, SRP14P1, TMED8, WDR5, NAGA, SPATA32, OR52E8, MUC3A, SYCP2L, SLC67A2,
LRRC41, HMX1, CES1, LARP7, UGT2B10, CD300LB, LIM2, SPSB4, OSR2, SDHAF3, TRIM29, CCR7, DLX3, MDFI, SARAF, SESN2, HSPA4, LMAN1, DERL3, LOC148709, CALY, IZUMO2, HUWE1, ELL2, YBX2,
SPINT2, IPMK, EXOG, TBC1D15, PSMD14, LOXHD1, DAP3, ORMDL3, CLIC5, APBB2, CPAMD8, SCPEP1, TEKT5, OR1F2P, NUP50, HPS3, RPL23AP7, DACH1, GOLGA8J, DCT, OR5V1, EN1, ZNF548, OR10H2, SREK1,
GAREM2, FAM177A1, TDRP, PROP1, LOC643923, DNAJC13, RNF128, PYGO2, NIPA2, EIF1AY, RDH11, KCNV2, STAT1, OR2T34, RERE, LOC100286895, OR13C8, GTF2H3, MYBPC2, ADGRG5, PTS, SMR3A, TMEM208, TIGD1, MDK,
CHPF2, CRYZ, GOLGA8EP, DUSP18, PRICKLE4, HORMAD2, LOC440792, EOLA1-DT, PPID, ALG1, SHANK2-AS3, AKR7L, ALPP, FOSB, SOD1, AGL, KIAA0825, OLIG3, MYL3, SRA1, HSPC081, LOC100128364, DHX40, WFDC3, SPATA18,
NHSL1, EFCAB12, ACSS3, ALAS2, NAP1L5, MLF1, TAS2R50, KLLN, CCNC, FOXD4L4, KLHL1, RAPSN, GSTA5, UBE2E2, NBPF7P, GPSM3, FBXL14, FOXB2, ACLY, SRP54, APOLD1, NYX, KRTAP5-10, SCTR, TXNDC12,
SIM1, WASHC5, LOC286359, RGS2, SSX5, LOC728673, SPINDOC, DIRC1, DCD, CSNK1A1L, CXCR4, SEMA4B, VPS33A, MORN5, CRISPLD1, SPAG4, AGBL2, S100A6, HRH4, MAPK1IP1L, WDR93, LCE3E, FAM162A, OSCAR, FGF4,
ITIH6, CPA5, SEC31A, TEAD1, GDF2, H1-6, AKR7A2, AURKB, CKM, SCGB3A2, CIMAP3, SLC25A30, SP100, TEAD3, RMDN1, FHAD1, DNAAF4, DLAT, CHST13, PADI4, TCN1, CPT2, FAM90A27P, ZC3H12A, SBDS,
KRTAP10-6, KRTAP1-3, ATRN, SPATA2L, CALM2, EXOC5, AADACL3, PLA2G1B, TANK, GPBAR1, DCHS1, TXNL1, MESD, DNAJC22, RRP36, GH2, C9orf78, CLINT1, LCNL1, NPHS2, SLC35D2, TAF1, NUP37, WDR44, LINC02907,
KRTAP13-4, TUBB8, GATAD2A, C20orf144, DNTTIP2, LOC340085, TBATA, OSBPL11, HNF1A-AS1, TTLL3, ANXA2P3, NGF, MIMS1, ANKRD52, GRIN3B, RHBDD3, CPEB1, SLC36A4, MAEA, TUT1, OR2A14, SMTNL1, LINC00671, GREM2, IL12RB1,
RTL9, SRBD1, OLFM2, RAMAC, NDUFA5, NCBP2, CLASP1, SMIM12, UMOD, NEBL, METTL2A, SUGT1, GNRHR, CCDC92, ACADVL, UBE2DNL, CFAP161, RCN2, RUVBL1, MAB21L3, TAF1A, SDE2, UPK2, PARM1, LCE1E,
ATOSB, ATP1B3, AGER, SNRPGP15, PLD6, LGALS3BP, MIR22HG, TRPC2, ABCA10, SLC5A10, HSPA5, SYAP1, SELENOF, SPANXA2-OT1, DNAJC8, DRC3, G3BP2, C3orf22, MYO7A, TBX21, LCN12, PATE3, RNF139, PDIA4, GLUD2,
PBRM1, CCL21, ATP5F1EP2, SLC18A2, LCE1C, DNAJC24, SNRPD2P1, WDR38, OR8J1, OR10W1, TRIM58, MASP1, OR1E2, LCE3A, H2AC6, OR5B21, DNAJB4, FUNDC2, MATN2, PAK1IP1, ZBTB22, PPBP, KCNK17, TRIM15, ARL6,
MMUT, SLC16A11, CD79A, LDHAL6A, PCDH9, GALNT8, CT47A11, PTRH1, DDX3X, OSTCP1, NSMCE3, ACKR4, GPC3, SPRED3, SLC22A13, MORF4L1, SDSL, GPT, CRYBB3, QPCTL, FADS1, KRTAP20-3, DIABLO, VAT1, SLC6A10P,
CYP2D7, PRMT2, P2RX2, VWA5A, SPDYE2, ZNG1A, LOC113230, SERPINE2, POLI, VEGFC, LOC100131582, RFK, ANKRD17, PPBPP1, LSG1, DNAJC9, FOXF1, MFSD2A, CYP17A1, FAM43A, GABRQ, SPEM2, CD320, SH3YL1, PEX10,
FBXL19, PAFAH1B2, RXFP3, GJA9, PCDH11Y, CSF3R, LINC01249, TEX56P, NSG1, OCRL, AKR7A3, BARX2, PLA2G12B, REXO2, RELT, THAP9, ATP6V1G1, C1DP3, GLTPD2, TSLIG2, UPRT, HNRNPL, ACTL9, LINC03042, ZNHIT1,
NKX2-3, SERPINB10, MAP9, ZNF610, TMEM9, RASSF9, PPAT, IL17A, LMF1, BCORP1, SLC5A2, ZBTB33, COL6A3, PLAC8, USP11, CGB2, C20orf173, LOC643085, PBX3, AATF, LINC00205, F11R, RASSF10, SNIP1, LIMS1,
SCAPER, OR5L2, THEM4, LPAL2, OGFOD1, NDOR1, OR10G8, C15orf62, ADAM33, PLA2G10, PRPF40B, SNX19, RCCD1, ARFIP1, MARVELD3, TJP3
